GO term: tRNA pseudouridine(55) synthase activity
Species: Danio rerio
Database: Gene Ontology annotations
Description: Catalysis of the reaction: uridine(55) in tRNA = pseudouridine(55) in tRNA.
Identifier: GO:0160148
Parent terms: is a tRNA pseudouridine synthase activity
Aspect: molecular function
Evidence codes: IEA electronic annotation

Genes annotated directly (1):
- trub2 (TruB pseudouridine (psi) synthase family member 2): enables, IEA
